Organism: Homo sapiens
Source: ChEA3 tissue library, all tissues
Content: genes co-expressed with the factor in samples of this tissue

Co-expressed genes (300):
TCF23 CA5A ZBTB8B USHBP1 RP11-307A17.2 OPRD1 ZNF793 TLCD2 ZNF713 TRIM73 CMB9-22P13.1 SLC29A4 ZNF716 FAM221A MORN3 ZBTB8A MPV17L C5AR2 RP11-809N15.3 TSLIG3C CTC-281F24.3 ZNF674 CTD-2521M24.4 ZNF556 SAG
C2orf92 ZNF665 SLC9A4 NCMAP AP4S1 C2orf81 CATSPERG PKD1L2 AL354828.2 VWA5B1 HCAR1 HERC2P5 NOS1 YWHAQP5 RPS6KA5 RP5-1000K24.2 AGO3 SLC26A8 LRTOMT IZUMO2 MCF2L2 HERC2P8 CYP3A43 PPP5D1P OLA1P2
SLC35E3 NPFFR1 RP11-153M7.3 GABPB2 TMEM213 AC156455.2 DMBT1L1 FAM227A RP11-58E21.1 RPLP0P2 XPNPEP3 HINFP AC110926.4 MPLKIP LRMDA ZBTB25 RP11-586D19.1 ZNF347 TAF8 SLC19A4P RP11-583F2.1 AC073065.3 ZNF283 KLHL33 SLC52A1
ZNF891 MTND4P30 ZNF785 MYCBPAP OLA1P3 AC074019.2 P2RX5-TAX1BP3 ZNF382 AP006285.1 AP006285.2 IFT22 ASB18 FAM153CP ZNF26 PDZD7 LRRC36 RP5-961K14.2 CFAP97D1 RP11-111M22.2 KCNG4 DISP2 SLC25A16 RPS6P20 OR7D2 ADGRD2
GTF2IRD2 MOGAT3 ZNF875 LRRC57 PDE6A NUGGC RP11-15G8.1 OPA3 ZNF70 SHOX MDS2 TMC7 PGBD4 PEX26 WTIP BCAS4 FBXO6 AC016712.1 SMIM11B ZNF99 WNT9B DMC1 PCDHA4 RP11-153I24.5 KIR3DX1
RP3-499B10.3 TMEM134 BNIP3P28 PCDHB1 GNRHR2 CEACAM22P FAAP24 PRR19 SPC25 RP11-617J18.1 RP11-286N22.8 CCNB3P1 SPIRE2 SPATA17 CTC-539A10.7 C17orf75 CABP4 GPALPP1 PDE4C MGC2752 NIFKP4 CTD-2547L16.3 CCDC30 ZNF527 RP11-566K19.12
F2RL3 FRMPD1 LPO IDO2 TMEM192 SHE PTGES3L ANKS4B GEMIN6 RP11-1348G14.1 IGHVII-30-43 TMEM266 MANSC1 AC010287.1 LYRM7 ZNF788P AL353898.1 ATP1A4 PTCHD1 PCDHA9 RP11-624J6.2 ZNF774 ZNF383 RP11-2I17.1 HMGN2P46
ETFBKMT KIAA1210 RP11-229P13.2 IL12RB1 BCL2L15 TMEM116 UBXN2A ZNF829 LIPH METTL2B CCDC122 RP11-1016B18.1 RHBG DAND5 CRX CRYBB2P1 FOXL2NB RP13-93L13.2 FRMPD3 PLA2G4C C4orf36 FAM110D ACBD7 ZNF431 KIF6
DRC8 BTBD7P1 TOGARAM2 RPL10P14 ZNF726 CNR2 AC000367.1 CACNA1D SFXN2 CA6 MRPS17P1 TMEM105 TSLIG1 CRPPA RP11-464D20.2 ZNF843 SLC30A2 ZC3H8 C15orf40 AC129778.2 GPR82 Z97634.3 C1orf167 RP11-570L14.1 TTC7B
RAD51D CDHR4 SPRYD4 LDHBP1 SLC33A1 PRXL2C CATIP LINC02210 RP11-74M13.4 AC004953.1 RPL21P135 FUT2 DAPK2 SPACA6 C9orf85 ADRA1A GUSBP5 CHRNB4 GTF2IP7 ZNF506 RPL23AP17 STMND1 IHO1 TBXA2R PGM5P2
KIAA2012 TERB1 PCDHGA8 POLN SLC60A2 CIBAR1P2 ZKSCAN3 VENTXP4 RP11-339B9.1 AP003068.18 POMGNT1 CCDC158 CFAP74 ACTR3C COA8 LRRN4CL LA16C-431H6.6 MGAT4C TEX11 ZCWPW2 RP11-44F14.1 SLC36A2 FAM74A4 RP11-386I23.1 RP11-77H9.1
RP11-208P4.1 KB-1980E6.2 MTFMT ZNF397 FAM9B ABHD1 RP1-34L19.1 CLN3 CYB5R5 CARD14 TMPRSS11BNL RP11-362F19.2 PAAF1 MKRN9P SPATA6L FBXL18 CDKL5 OR7E94P RP11-270M14.1 DYDC1 ZNF8 CRYZL1 CTD-2542C24.2 KRT42P DFFB

Transcription factor: ZNF396 (zinc finger protein 396)
